DisGeNET
Organism: Homo sapiens
Source: Enrichr
Each entry lists genes associated with a disease.

CXCL10, PPP3CA, MEFV, PSTPIP1, IFNG, ITGA2, TNF, TREM1 (Arthritis, Bacterial)
GGTLC1, VPS33B, VPS33A, VIPAS39, LOC102724197, VPS39 (Arthrogryposis renal dysfunction cholestasis syndrome)
ELMOD1, ARPIN-AP3S2, ABCG1, ARPIN, SLC6A4 (As If Personality)
ACTA2, ELN, MLX, IL12B, HLA-B, FBN1 (Ascending aorta dilatation)
CXCL8, IL6, CSF2, ALB, MRC1, APEX1, LAMC2 (Aseptic Meningitis)
GYPB, GYPA, GYPE, FN1, AGA (Aspartylglucosaminuria)
DYNC2H1, IFT140, SMARCAD1, IFT80, WDR35 (Asphyxiating thoracic dysplasia [Jeune])
CFC1B, LEFTY2, GDF1, CERS1, ACVR2B, CRIPTO, CFC1, MMP21 (Asplenia Syndrome)
EDNRA, BMPR2, TRPC6, AGTR1, KCNA5, ENG (Associated Pulmonary Arterial Hypertension)
PPP1R1B, HTR2A, OPRM1, DRD2, CP, PDYN (Asterixis)
POMC, ABCB1, NDUFS4, PRL, GSTT1, MAPK8IP3, MTOR, IL2 (Asthenia)
IL5, IFNA13, IFNA1, SERPINE1, CCL5, AHR, CCL2, ICAM1 (Asthma attack)
NRAS, PIK3CA, HRAS, KRAS, IKBKG (Asymmetric growth)
FTO, MASP1, TWIST1, RSPRY1, FGFR2 (Asymmetrical skull)
NRAS, PEX19, SPECC1L, HRAS, KRAS (Asymmetry of head)
NRAS, KCNQ1OT1, AKT1, PTEN, IGF2, H19 (Asymmetry of the thorax)
CPAT1, CTNNB1, NDUFAB1, SPINK1, EGFR, CFTR (Ataxic cerebral palsy)
JPH3, ATP6AP2, PPP2R2B, UROC1, SLC9A1 (Ataxic tremor)
FOXE1, PAX8, KAT6B, NKX2-1, NKX2-5, SLC26A4, TSHR (Athyroidal hypothyroidism)
STAT1, RIT1, CTSL, AGTR2, CHD7, FGFR3, L1CAM, PGR-AS1 (Atresia)
LMNA, SCN5A, TNNI3K, NUP155, SCN3B (Atrial Flutter)
HCAR3, CALB2, MSH6, MSH2, GTPBP4 (Atrial myxoma)
MFN2, SYP, PNPLA6, SMN1, CCT5 (Atrophy of the spinal cord)
FRG1, SH3TC2, SLC52A3, COL7A1, EXOSC3, NOP56 (Atrophy of tongue)
TRIM63, LIF, HSPA4, PITX1, PPARGC1A, PPARGC1B, FBXO32 (Atrophy, Disuse)
BCHE, BDNF, BHLHE40, LMO3, HTR1B, COMT, NR3C1, SLC6A3 (Attention deficit-hyperactivity)
GABRB3, MAPK10, SCN1A, CHD2, DNM1, SCN1B (Atypical absence seizure)
NRAS, CDKN2A, MKI67, MIB1, TP53, ALK (Atypical fibroxanthoma of skin)
PCNA, MLH1, CCND1, CDKN1A, MME, CTNNB1, SMN1, SMN2 (Atypical polypoid adenomyoma)
EDN1, EDNRA, PLCB4, DLX5, DLX6, OTX2, GNAI3 (Auriculo-condylar syndrome)
NRAS, CASP8, CASP10, FAS, FASLG, TLR4 (Autoimmune Lymphoproliferative Syndrome Type 2B)
NUDT11, AIRE, FOXP3, HLA-DRB1, RBM45 (Autoimmune Syndrome Type II, Polyglandular)
IL17A, IL2RA, HT, FOXP3, USH1C (Autoimmune enteropathy)
PNP, CASP10, FAS, FASLG, RAG1 (Autoimmune neutropenia)
RET, EDNRB, B2M, SOX10, ASCL1, PHOX2B (Autonomic dysregulation)
DES, LMNA, COL6A3, SYNE1, EMD, NAP1L1, TMEM43, SYNE2 (Autosomal Dominant Emery-Dreifuss Muscular Dystrophy (disorder))
ALDH5A1, GLRA1, GNAL, TOR1A, KMT2B, PRKRA, THAP1 (Autosomal Dominant Familial Dystonia)
PRSS2, PRSS1, SPINK1, CTRC, CFTR (Autosomal Dominant Hereditary Pancreatitis)
G6PD, NCF2, CYBB, CYBA, NCF1, MT-CYB, DECR1 (Autosomal Recessive Chronic Granulomatous Disease)
LMNA, SYNE1, EMD, TMEM43, SYNE2 (Autosomal Recessive Emery-Dreifuss Muscular Dystrophy)
